Relations of Homo sapiens INTU in curated interaction databases, through Pathway Commons

INTU interacts with AAR2 (IntAct/BioGRID) [PMID 27173435]; AFG3L2 (IntAct/BioGRID) [PMID 27173435]; AGPAT2 (IntAct/BioGRID) [PMID 27173435]; AP2M1 (IntAct/BioGRID) [PMID 26186194, 28514442]; APMAP (IntAct/BioGRID) [PMID 27173435]; APPBP2 (IntAct/BioGRID) [PMID 28514442]; ASPM (IntAct/BioGRID) [PMID 28514442]; BTRC (IntAct/BioGRID) [PMID 28514442]; CCNA2 (BioGRID) [PMID 33961781]; CFTR (IntAct) [PMID 35156780]; CNP (IntAct/BioGRID) [PMID 27173435]; CPLANE2 (IntAct/BioGRID) [PMID 26186194, 28514442, 33961781]; DAAM1 (IntAct) [PMID 26644512]; DOCK5 (IntAct/BioGRID) [PMID 27173435]; EED (IntAct/BioGRID) [PMID 28514442]; EHD3 (IntAct/BioGRID) [PMID 27173435]; ELOB (IntAct/BioGRID) [PMID 27173435]; EME1 (IntAct/BioGRID) [PMID 28514442]; FNTB (IntAct/BioGRID) [PMID 28514442]; FUZ (IntAct/BioGRID) [PMID 27173435, 28514442, 33961781]; GTF3C1 (IntAct/BioGRID) [PMID 28514442]; HNRNPL (BioGRID) [PMID 28611215]; HOOK2 (IntAct) [PMID 34882091]; KIF3A (IntAct/BioGRID) [PMID 27173435]; KIFAP3 (IntAct/BioGRID) [PMID 27173435].
INTU interacts with MAGED2 (IntAct/BioGRID) [PMID 27173435]; MCRS1 (IntAct/BioGRID) [PMID 28514442]; NCAPG (IntAct/BioGRID) [PMID 28514442, 33961781]; NPHP4 (IntAct) [PMID 26644512]; PPP1CB (IntAct/BioGRID) [PMID 27173435]; PPP5C (BioGRID) [PMID 33961781]; PSMC3 (IntAct/BioGRID) [PMID 27173435]; PSMC4 (IntAct/BioGRID) [PMID 27173435]; PSMC6 (IntAct/BioGRID) [PMID 27173435]; PSMD12 (IntAct/BioGRID) [PMID 27173435]; PSMD13 (IntAct/BioGRID) [PMID 27173435]; PSMD7 (IntAct/BioGRID) [PMID 27173435]; PSMD8 (IntAct/BioGRID) [PMID 27173435]; RIC8B (IntAct/BioGRID) [PMID 28514442]; RNGTT (IntAct/BioGRID) [PMID 27173435]; RPTOR (IntAct/BioGRID) [PMID 28514442]; SBDS (IntAct/BioGRID) [PMID 28514442]; SMC4 (IntAct/BioGRID) [PMID 27173435]; SUZ12 (IntAct/BioGRID) [PMID 28514442]; TAF1 (BioGRID) [PMID 31753913]; TOP2A (IntAct/BioGRID) [PMID 28514442]; TRAPPC4 (IntAct/BioGRID) [PMID 28514442]; UBB (IntAct/BioGRID) [PMID 28514442]; VAPB (IntAct/BioGRID) [PMID 27173435]; VIRMA (BioGRID) [PMID 29507755].
INTU interacts with VPS4A (IntAct/BioGRID) [PMID 27173435]; YME1L1 (IntAct/BioGRID) [PMID 27173435].
INTU is in a complex with FUZ (IntAct) [PMID 14681455, 27158779]; WDPCP (IntAct) [PMID 14681455, 27158779].